Organism: Homo sapiens
Source: Enrichr library Rare Diseases GeneRIF Gene Lists
Set type: genes associated with a disease
Resource: https://www.ncbi.nlm.nih.gov/gene/about-generif

Genes (58):
ALK ATRX CAVIN2 CD274 CDK2 CDK4 CDKN2A CEBPB CHSY1 CLDN6 CREB3L2 CTAG1B CXCL8 DDIT3 ERBB3 EWSR1 FGF23 FGFR1 FGFR2 FGFR3 FLI1 FLT1 FUS GNAS HMGA2
HOXC13 HSP90AA1 IGF1R IL6 MDM2 MIR135B MIR155 MIR486-1 MRTFB NCOA2 NFKBIZ NNAT NR0B1 PATZ1 PDPN PGF PIK3CA PLAG1 PML PPARG PRG4 PTEN RB1 RET SERPINE1
SMARCB1 STAT6 TERT THBS2 TOP2A TP53 YEATS4 ZIC1

Set: Myxoid liposarcoma
